Organism: Sus scrofa
Source: Gene Ontology annotations
Aspect: cellular component
Evidence codes: IBA biological aspect of ancestor; IEA electronic annotation

Genes annotated directly (1):
- CAPNS1: part of, IBA; IEA

GO term: calpain complex
A calcium-dependent protease complex that processes its substrate by limited proteolysis rather than degrading it. In some cases limited proteolysis is required for the activation of its substrate.
Identifier: GO:0110158
Parent terms: is a caspase complex; part of cytoplasm
